rno-miR-3064-3p
Rattus norvegicus, miRDB v6.0

Method: targets predicted by MirTarget, scored from 50 to 100; a score above 80 is most likely real

Predicted targets, score 80 to 90 (40):
- Arf2 (ADP-ribosylation factor 2)
- B2m (beta-2 microglobulin)
- Bcl2l11 (Bcl2-like 11)
- Btg1 (BTG anti-proliferation factor 1)
- C2h4orf33 (similar to human chromosome 4 open reading frame 33)
- Cd164 (CD164 molecule)
- Cd93 (CD93 molecule)
- Crkl (CRK like proto-oncogene, adaptor protein)
- Ddx3x (DEAD-box helicase 3, X-linked)
- Dll1 (delta like canonical Notch ligand 1)
- Fsip1 (fibrous sheath interacting protein 1)
- Gap43 (growth associated protein 43)
- Gdi2 (GDP dissociation inhibitor 2)
- Inhba (inhibin subunit beta A)
- Lamp1 (lysosome associated membrane protein 1)
- Letm1 (leucine zipper and EF-hand containing transmembrane protein 1)
- Mef2a (myocyte enhancer factor 2a)
- Mmp16 (matrix metallopeptidase 16)
- Myoz1 (myozenin 1)
- Nhej1 (nonhomologous end-joining factor 1)
- Nr1h4 (nuclear receptor subfamily 1, group H, member 4)
- Nudt5 (nudix hydrolase 5)
- Parvg (parvin, gamma)
- Pcsk1 (proprotein convertase subtilisin/kexin type 1)
- Pik3ip1 (phosphoinositide-3-kinase interacting protein 1)
- Plekha1 (pleckstrin homology domain containing A1)
- Rai2 (retinoic acid induced 2)
- Rgs1 (regulator of G-protein signaling 1)
- Sele (selectin E)
- Siah1 (siah E3 ubiquitin protein ligase 1)
- Slc25a21 (solute carrier family 25 member 21)
- Spag1 (sperm associated antigen 1)
- Srsf1 (serine and arginine rich splicing factor 1)
- Srsf2 (serine and arginine rich splicing factor 2)
- Stau1 (staufen double-stranded RNA binding protein 1)
- Steep1 (STING1 ER exit protein 1)
- Tox (thymocyte selection-associated high mobility group box)
- Xrcc4 (X-ray repair cross complementing 4)
- Zbtb4 (zinc finger and BTB domain containing 4)
- Zbtb43 (zinc finger and BTB domain containing 43)

Predicted targets, score 90 to 100 (15):
- Adamts19 (ADAM metallopeptidase with thrombospondin type 1 motif, 19)
- Arf1 (ARF GTPase 1)
- Cited2 (Cbp/p300 interacting transactivator with ED-rich tail 2)
- Crispld1 (cysteine-rich secretory protein LCCL domain containing 1)
- Dmrta1 (DMRT-like family A1)
- Ggnbp2 (gametogenetin binding protein 2)
- L3hypdh (trans-L-3-hydroxyproline dehydratase)
- Lrp11 (LDL receptor related protein 11)
- Map1b (microtubule-associated protein 1B)
- Pdcd10 (programmed cell death 10)
- Ppp1r3a (protein phosphatase 1, regulatory subunit 3A)
- Trim23 (tripartite motif-containing 23)
- Vezt (vezatin, adherens junctions transmembrane protein)
- Zfp951 (zinc finger protein 951)
- Zmat4 (zinc finger, matrin type 4)

Transcript models since retired from RefSeq, score 80 or more (1):
- NM_001012149
